microRNA set: PRELID1
Species: Homo sapiens
Database: miEAA, NPInter mature

microRNAs (1):
hsa-miR-106b-3p
